# ruffle organization

Organism: Sus scrofa
Source: Gene Ontology annotations
Aspect: biological process
Evidence codes: IEA electronic annotation; ISS sequence or structural similarity

A process that is carried out at the cellular level which results in the assembly, arrangement of constituent parts, or disassembly of a ruffle, a projection at the leading edge of a crawling cell.

Genes annotated directly (3):
- CARMIL1 (capping protein regulator and myosin 1 linker 1): involved in, IEA
- CSF1R (colony stimulating factor 1 receptor): involved in, IEA
- LIMA1 (LIM domain and actin binding 1): involved in, IEA; ISS

Further genes annotated to more specific terms (4):
- AIF1 (allograft inflammatory factor 1)
- ARF6 (ADP ribosylation factor 6)
- BAG4 (BAG cochaperone 4)
- PIP5K1A (phosphatidylinositol-4-phosphate 5-kinase type 1 alpha)

Identifier: GO:0031529
Synonyms: ruffle organisation
Parent terms: is a plasma membrane bounded cell projection organization
Child terms with annotated genes: ruffle assembly (4)
